Set: muscle cell differentiation
Species: Homo sapiens
Database: Harmonizome dataset GO Biological Process Annotations 2025
Description: The process in which a relatively unspecialized cell acquires specialized features of a muscle cell. (Gene Ontology, GO_0042692)
Link: http://amigo.geneontology.org/amigo/term/GO:0042692
Set type: biological process
Association: gene-biological process associations from curated gene annotations
Measurement: association by literature curation

Genes (38):
TBX1 MYOG KDM1A DMD MYOCD HDGFL2 MRTFB SYNE1 SEMA4C TMEM204 TBX18 NINJ1 MRTFA POPDC2 ACTN3 WNT5B MEGF10 SPEG CHRNB1 MTLN ZNHIT1 POPDC3 MYF6 POPDC1 ACTN2
GLMN ACTN4 MYF5 SGCZ MYOD1 GATA6 ACTN1 LBX2 RORA HEY2 DUSP29 MEF2C FBXO40
